# Lymphocyte cells, Epithelium

Organism: Mus musculus
Source: singleCellBase
Tissue: Epithelium

Markers, PMID 32404436 (1):
Ptprc

Markers, PMID 33378681 (3):
Cd3d Cd3e Cd3g

Subtypes: Intraepithelial lymphocytes; Lymphocytes
Papers: TMPRSS2 and TMPRSS4 promote SARS-CoV-2 infection of Human small intestinal enterocytes | Aging-Associated Alterations in Mammary Epithelia and Stroma Revealed by Single-Cell RNA Sequencing
